# pancreatic acinar cell adenocarcinoma

Organism: Mus musculus
Source: Alliance of Genome Resources disease annotations
Evidence codes: IEA electronic annotation

A pancreatic adenocarcinoma that has material basis in cells with morphological resemblance to acinar cells and is associated with increased serum lipase.

Associated genes (2):
- Src (src proto-oncogene, non-receptor tyrosine kinase): marker via orthology, IEA based on Src (Rno)
- Braf (B-Raf proto-oncogene, serine/threonine kinase): implicated via orthology, IEA based on BRAF (Hsa)

Identifier: DOID:5742
Synonyms: pancreatic acinar cell carcinoma
Parent terms: is a acinar cell carcinoma; is a pancreatic adenocarcinoma
